Pemphigoid, Bullous
Homo sapiens, Harmonizome dataset HuGE Navigator Gene-Phenotype Associations

Set type: phenotype
Association: gene-phenotype associations by automated GWAS curation
Measurement: genetic association by text-mining

Genes (18):
HLA-DQA1, IL4, COL17A1, IL1RN, FCGR2B, HLA-DQB1, HLA-DRB1, IL1B, IL10, IL4R, IFNG, IL1A, FCGR2A, TNF, IL6, FCGR3A, CXCL8, IL13
